Organism: Homo sapiens
Source: Gene Ontology annotations
Aspect: biological process
Evidence codes: IBA biological aspect of ancestor; IDA direct assay; IMP mutant phenotype; TAS traceable author statement

Genes annotated directly (5):
- ASPH (aspartate beta-hydroxylase): involved in, IDA PMID:21062895
- FGFR1 (fibroblast growth factor receptor 1): involved in, TAS PMID:12141425
- MTMR14 (myotubularin related protein 14): involved in, IMP PMID:17008356; IBA
- PLCH1 (phospholipase C eta 1): acts upstream of or within, IDA PMID:15702972 | involved in, IBA
- RPS6KB1 (ribosomal protein S6 kinase B1): involved in, TAS PMID:9445476

Genes annotated directly: involved in, IBA (20):
PI4KA, PI4KB, PIK3C2A, PIK3C2B, PIK3C2G, PIK3C3, PIK3CA, PIK3CB, PIK3CD, PIK3CG, PLCB1, PLCB2, PLCB3, PLCB4, PLCE1, PLCG1, PLCG2, PLCH2, PLCL1, PLCL2

GO term: phosphatidylinositol-mediated signaling
The series of molecular signals in which a cell uses a phosphatidylinositol-mediated signaling to convert a signal into a response. Phosphatidylinositols include phosphatidylinositol (PtdIns) and its phosphorylated derivatives.
Identifier: GO:0048015
Synonyms: phosphatidylinositol-mediated signal transduction; phosphatidylinositol-mediated signalling; phosphoinositide-mediated signaling; phosphoinositide-mediated signalling
Parent terms: is a intracellular signal transduction
